GO term: cAMP binding
Species: Homo sapiens
Database: Gene Ontology annotations
Description: Binding to cAMP, the nucleotide cyclic AMP (adenosine 3',5'-cyclophosphate).
Identifier: GO:0030552
Synonyms: 3',5' cAMP binding; 3',5'-cAMP binding; adenosine 3',5'-cyclophosphate binding; cyclic AMP binding
Parent terms: is a cyclic nucleotide binding; is a adenyl ribonucleotide binding; is a anion binding
Aspect: molecular function
Evidence codes: IBA biological aspect of ancestor; IDA direct assay; IEA electronic annotation; IGI genetic interaction; IMP mutant phenotype; ISS sequence or structural similarity; NAS non-traceable author statement; TAS traceable author statement

Genes annotated directly (20):
- HCN1 (hyperpolarization activated cyclic nucleotide gated potassium channel 1): enables, IDA PMID:28086084; ISS; IEA
- PDE4D (phosphodiesterase 4D): enables, IDA PMID:15938621; IDA PMID:20819076; IDA PMID:9371713
- CNGB1 (cyclic nucleotide gated channel subunit beta 1): enables, IDA PMID:34699778
- PRKAR1B (protein kinase cAMP-dependent type I regulatory subunit beta): enables, TAS; IBA; IEA
- RAPGEF3 (Rap guanine nucleotide exchange factor 3): enables, TAS
- RAPGEF2 (Rap guanine nucleotide exchange factor 2): enables, IDA PMID:10801446
- CNBD2 (cyclic nucleotide binding domain containing 2): enables, IBA; IEA
- POPDC1 (popeye domain cAMP effector 1): enables, IBA; IEA
- RAPGEF4 (Rap guanine nucleotide exchange factor 4): enables, TAS; ISS; IEA
- PDE4A (phosphodiesterase 4A): enables, IGI with UniProtKB:P06776, UniProtKB:P22434 PMID:8413254
- CNGA1 (cyclic nucleotide gated channel subunit alpha 1): enables, IDA PMID:34699778
- PRKAR2A (protein kinase cAMP-dependent type II regulatory subunit alpha): enables, TAS; IBA
- POPDC3 (popeye domain cAMP effector 3): enables, ISS; IBA; IEA
- PDE10A (phosphodiesterase 10A): enables, NAS PMID:15938621; IDA PMID:19689430
- PDE2A (phosphodiesterase 2A): enables, IMP PMID:15938621
- PDE4B (phosphodiesterase 4B): enables, IGI with UniProtKB:P06776, UniProtKB:P22434 PMID:8413254
- PRKAR2B (protein kinase cAMP-dependent type II regulatory subunit beta): enables, TAS; IBA; IEA
- POPDC2 (popeye domain cAMP effector 2): enables, IBA
- PRKAR1A (protein kinase cAMP-dependent type I regulatory subunit alpha): enables, IMP PMID:28583991; TAS; IBA
- NME3 (NME/NM23 nucleoside diphosphate kinase 3): enables, IDA PMID:39337255

Shown not to apply (1):
- RAPGEF2 : enables, IDA PMID:10548487; IDA PMID:10608844; IDA PMID:11359771

Complexes and other annotated entities (1):
- HCN3 channel complex: enables, IMP PMID:16043489
